Organism: Escherichia coli K-12 MG1655
Source: iModulonDB, dataset modulome
Method: independent component analysis of an RNA expression compendium
Expression variance explained: 0.14%

Member genes:
- betA (b0311): choline dehydrogenase [Amino acid transport and metabolism]
- betB (b0312): betaine aldehyde dehydrogenase [Energy production and conversion]
- betI (b0313): DNA-binding transcriptional repressor BetI [Transcription]
- betT (b0314): choline:H(+) symporter [Cell wall/membrane/envelope biogenesis]

iModulon: Glycine Betaine iModulon
Regulator: ArcA+Cra+BetI
Function: Osmotic shock response via glycine betaine synthesis from choline
Category: Envelope Stress
Overlap with the known regulon: precision 100%, recall 100%
